hsa-miR-106a-5p (part 2 of 3)
Homo sapiens, DIANA-TarBase v9

Targets supported by HITS-CLIP, continued:
PALB2, PALLD, PALMD, PALS2, PANK1, PANX2, PAPPA2, PAPSS1, PAPSS2, PAQR3, PAQR4, PAQR5, PAQR8, PAQR9, PARD3B, PARG, PARM1, PARN, PARP12, PARP4, PARPBP, PARVA, PATJ, PAX3, PAX9,
PAXIP1, PBXIP1, PC, PCBP1, PCDH1, PCDH11Y, PCDH18, PCDH19, PCDH8, PCDH9, PCDHA1, PCDHA10, PCDHA11, PCDHA12, PCDHA13, PCDHA2, PCDHA3, PCDHA4, PCDHA5, PCDHA6, PCDHA7, PCDHA8, PCDHAC2, PCDHB10, PCDHB11,
PCDHB14, PCDHB4, PCDHGA1, PCDHGA10, PCDHGA11, PCDHGA12, PCDHGA2, PCDHGA3, PCDHGA5, PCDHGA6, PCDHGA7, PCDHGA8, PCDHGA9, PCDHGB1, PCDHGB2, PCDHGB3, PCDHGB4, PCDHGB5, PCDHGB6, PCDHGB7, PCDHGC3, PCDHGC4, PCDHGC5, PCED1A, PCF11,
PCGF5, PCID2, PCLO, PCM1, PCMT1, PCNP, PCNX2, PCP4L1, PCSK1, PCSK2, PCYOX1, PCYOX1L, PCYT1B, PDAP1, PDCD5, PDCD6-AHRR, PDCD6IP, PDE1A, PDE1C, PDE3A, PDE4C, PDE4D, PDE5A, PDE6B, PDE8B,
PDE9A, PDGFA, PDGFC, PDGFRB, PDHA1, PDHB, PDIA5, PDK1, PDK2, PDLIM1, PDS5A, PDS5B, PDXDC1, PDXP, PDZD2, PDZRN3, PEAR1, PEBP1, PECAM1, PECR, PEDS1, PEDS1-UBE2V1, PEG3, PELI2, PELP1,
PEPD, PER3, PEX11B, PF4V1, PFKFB4, PFKM, PFN1, PGAM2, PGAP2, PGAP4, PGAP6, PGBD1, PGBD5, PGD, PGLS, PGM3, PGPEP1, PGRMC1, PGS1, PHACTR3, PHAX, PHC2, PHF14, PHF19, PHF21A,
PHF23, PHF3, PHKA1, PHKA2, PHKG1, PHLDA1, PHLDB2, PHLPP1, PHYHIP, PHYHIPL, PI15, PI4K2A, PI4K2B, PI4KA, PIAS1, PIAS3, PIGB, PIGBOS1, PIGK, PIGL, PIGR, PIGT, PIGU, PIGY, PIGZ,
PIK3C2B, PIK3CA, PIK3CB, PIK3R1, PIK3R2, PIK3R4, PIM3, PINK1, PINX1, PIP4K2B, PIP4P2, PIP5K1A, PITPNB, PITPNC1, PITPNM2, PITRM1, PJA1, PKIB, PKNOX2, PKP2, PLA2G15, PLA2R1, PLAAT2, PLAAT3, PLCB1,
PLCD1, PLCE1, PLCG2, PLCH1, PLCL1, PLCXD3, PLD6, PLEC, PLEKHA1, PLEKHA2, PLEKHA5, PLEKHA6, PLEKHA7, PLEKHB1, PLEKHF2, PLEKHG1, PLEKHH1, PLEKHJ1, PLEKHM3, PLIN3, PLK2, PLOD3, PLP1, PLP2, PLPBP,
PLPP4, PLPPR1, PLPPR4, PLRG1, PLXDC1, PLXDC2, PLXNA1, PLXNA2, PLXNA3, PLXNA4, PLXNB1, PLXNB2, PLXNC1, PMF1, PMF1-BGLAP, PMP2, PMS1, PNLIPRP1, PNMA1, PNMA2, PNMA8A, PNMA8C, PNN, PNPO, PNPT1,
POC1A, POC1B, POC5, PODXL2, POFUT2, POFUT3, POGLUT1, POGZ, POLA1, POLDIP2, POLK, POLM, POLR1A, POLR1B, POLR2D, POLR2E, POLR2J, POLR3C, POLR3D, POLR3E, POLR3GL, POM121, POMP, POP4, POPDC1,
POPDC3, PORCN, POU3F2, POU3F3, POU5F2, POU6F2, PPAN, PPARG, PPAT, PPFIA1, PPFIA2, PPFIA4, PPFIBP1, PPIL1, PPIP5K1, PPM1E, PPM1H, PPM1K, PPME1, PPP1R14B, PPP1R1B, PPP1R3C, PPP1R3E, PPP1R7, PPP1R9A,
PPP2CB, PPP2R1A, PPP2R2B, PPP2R2C, PPP2R2D, PPP2R5D, PPP4R3A, PPP4R4, PPP5C, PPP6R1, PPT1, PRAF2, PRAG1, PRC1, PRDM10, PRDM12, PRDM15, PRDM16, PRDM5, PRDM8, PRDX1, PRDX4, PRELID3B, PRELP, PREP,
PREPL, PREX2, PRICKLE1, PRIM1, PRIMPOL, PRKACA, PRKAR2A, PRKCA, PRKCD, PRKCE, PRKCI, PRKG1, PRKG2, PRKN, PRKRA, PRMT3, PRMT6, PRMT8, PRODH, PROS1, PROX1, PRPF18, PRPF38A, PRPF40A, PRR12,
PRR15, PRR15L, PRR16, PRR19, PRR3, PRRC2B, PRRT2, PRRX1, PRSS12, PRTG, PRTN3, PRXL2A, PSD, PSD2, PSEN1, PSMA1, PSMA5, PSMB2, PSMB7, PSMC1, PSMC3, PSMC6, PSMD1, PSMD10, PSMD12,
PSMD14, PSMD2, PSMD3, PSMD4, PSMD5, PSME4, PSPC1, PSRC1, PTBP2, PTCD3, PTCHD4, PTDSS2, PTER, PTGER3, PTGES3, PTGFR, PTGR2, PTGS2, PTHLH, PTK7, PTP4A1, PTP4A2, PTPDC1, PTPMT1, PTPN13,
PTPN21, PTPN23, PTPN9, PTPRA, PTPRE, PTPRG, PTPRK, PTPRM, PTPRN, PTPRN2, PTPRO, PTPRR, PTPRT, PTPRU, PTPRZ1, PUF60, PURG, PUS1, PUS3, PUS7L, PWP1, PWWP3A, PWWP3B, PXDN, PXMP2,
PYGO1, QARS1, QPCTL, QRICH1, QTMAN, RAB11FIP2, RAB11FIP3, RAB11FIP4, RAB28, RAB2A, RAB33B, RAB39B, RAB3B, RAB3C, RAB3IP, RAB40C, RAB4A, RAB4B-EGLN2, RAB5A, RAB6A, RAB6B, RAB6C, RAB6D, RAB9B, RABGEF1,
RAC1, RAD51C, RAD54L, RAE1, RAF1, RAI14, RALA, RALB, RALGAPA1, RALGAPA2, RALGPS1, RALYL, RANGRF, RAP1GAP, RAP1GDS1, RAP2A, RAPGEF1, RAPGEF3, RAPGEF4, RAPGEF6, RAPGEFL1, RARA, RARB, RARS1, RASA3,
RASAL2, RASGEF1A, RASGEF1B, RASGRF1, RASGRP1, RASL11A, RASSF7, RBFOX1, RBFOX3, RBM12, RBM14, RBM14-RBM4, RBM15, RBM20, RBM24, RBM27-POU4F3, RBM47, RBM48, RBM5, RBM8A, RBMS2, RBMS3, RBP7, RBPMS, RBX1,
RCAN1, RCAN2, RCBTB1, RCC1L, RCC2, RCN2, RCOR1, RDH11, RDH14, REG1A, RELN, REPS1, REPS2, RET, RETREG1, RETSAT, REXO1, REXO2, RFK, RFLNB, RFTN1, RFTN2, RFWD3, RFX5, RGCC,
RGMA, RGPD1, RGPD3, RGPD6, RGS16, RGS2, RGS4, RGS5, RGS7, RGS7BP, RHBDD1, RHEBL1, RHOB, RHOBTB2, RHOBTB3, RHOJ, RHOV, RIC3, RIGI, RIMKLA, RIMKLB, RIMS1, RIMS2, RIMS3, RINT1,
RIOK1, RIOK3, RIOX1, RIOX2, RIT2, RLF, RMP24, RMP64, RNASE4, RNASEH2A, RNASET2, RNF113A, RNF115, RNF121, RNF125, RNF13, RNF130, RNF14, RNF144A, RNF144B, RNF146, RNF152, RNF175, RNF180, RNF181,
RNF182, RNF19B, RNF2, RNF208, RNF214, RNF25, RNF26, RNF40, RNF44, RNFT1, RNGTT, RNPC3, RNPEPL1, ROBO1, ROBO2, ROBO4, ROMO1, ROR1, RORB, RP2, RPA1, RPAP2, RPAP3, RPGR, RPGRIP1L,
RPH3AL, RPIA, RPL10A, RPL12, RPL13, RPL17, RPL32, RPL35A, RPL36AL, RPL37, RPL4, RPL5, RPL7L1, RPP40, RPS10-NUDT3, RPS3, RPS6KA2, RPS6KA4, RPUSD2, RPUSD3, RRAGA, RRAGB, RRAGC, RRP1, RRP12,
RRP15, RSC1A1, RSPH3, RSPO2, RSPO3, RTF2, RTL6, RTL8B, RTL8C, RTN1, RTN2, RTN4RL1, RTP4, RTP5, RTTN, RUNDC1, RUNDC3B, RUNX1T1, RUSC2, RXRA, RXRB, RXYLT1, RYR2, RYR3, S100A1,
S1PR3, SACK1B, SACK1G, SACK1H, SACM1L, SALL2, SAMD4A, SAMHD1, SAP130, SAP30, SARNP, SARS1, SBDS, SBF2, SCAI, SCAP, SCAPER, SCARF2, SCD5, SCFD1, SCFD2, SCG2, SCG3, SCHIP1, SCIN,
SCN1A, SCN1B, SCN2B, SCN3A, SCN3B, SCN8A, SCO2, SCOC, SCP2, SCPEP1, SCRN3, SCRT1, SCRT2, SCUBE1, SCYL3, SDC2, SDCBP, SDCCAG8, SDHB, SEC22A, SEC22B, SEC23B, SEC24A, SEC24B, SEC24D,
SEC31A, SEC61A2, SEC61B, SEC63, SELENBP1, SELENOO, SELENOT, SEMA3C, SEMA3D, SEMA3E, SEMA3G, SEMA4C, SEMA4D, SEMA5A, SENP2, SENP3, SENP3-EIF4A1, SENP6, SENP7, SENP8, SEPHS1, SEPTIN10, SEPTIN11, SEPTIN4, SEPTIN7,
SEPTIN9, SERAC1, SERBP1, SERF2, SERINC2, SERPINB1, SERPINB6, SERPINE1, SERPINE2, SERPINH1, SERPINI1, SERTAD3, SERTAD4, SESTD1, SETBP1, SETD3, SEZ6, SEZ6L, SEZ6L2, SF3A3, SF3B2, SFI1, SFMBT2, SFN, SFSWAP,
SFXN3, SFXN4, SGCB, SGCZ, SGIP1, SGK1, SGK3, SGSM2, SH2B1, SH3BGRL, SH3BGRL2, SH3BP4, SH3BP5, SH3D19, SH3GL2, SH3GL3, SH3KBP1, SH3RF3, SHANK1, SHB, SHC3, SHC4, SHISAL1, SHOX2, SHPRH,
SHROOM1, SHROOM2, SHROOM4, SIAE, SIDT1, SIDT2, SIMC1, SIN3B, SIPA1L2, SIRAL2, SIRT2, SIRT3, SKIC8, SKP2, SLBP, SLC10A6, SLC10A7, SLC12A4, SLC12A5, SLC15A2, SLC16A12, SLC16A2, SLC17A5, SLC17A7, SLC18B1,
SLC19A2, SLC19A3, SLC1A1, SLC1A3, SLC1A4, SLC20A2, SLC22A15, SLC22A17, SLC22A4, SLC23A2, SLC24A3, SLC25A16, SLC25A26, SLC25A27, SLC25A3, SLC25A30, SLC25A37, SLC25A4, SLC25A40, SLC25A5, SLC27A2, SLC29A1, SLC2A1, SLC2A13, SLC30A4,
SLC30A5, SLC30A6, SLC30A9, SLC31A1, SLC35A3, SLC35A5, SLC35B2, SLC35D2, SLC35D2-HSD17B3, SLC35F5, SLC35G2, SLC36A4, SLC37A1, SLC37A3, SLC38A11, SLC38A4, SLC38A9, SLC39A10, SLC39A13, SLC39A9, SLC40A1, SLC41A2, SLC43A2, SLC43A3, SLC46A1,
SLC49A4, SLC4A10, SLC4A3, SLC5A6, SLC66A2, SLC66A3, SLC6A1, SLC6A11, SLC6A15, SLC6A17, SLC6A7, SLC71A2, SLC75A1, SLC7A14, SLC7A5, SLC7A7, SLC8A1, SLC8A2, SLC9A1, SLC9A3, SLC9A6, SLC9A8, SLC9A9, SLCO1A2, SLCO2A1,
SLF2, SLFN13, SLFN5, SLIT1, SLIT2, SLITRK1, SLITRK2, SLITRK3, SLITRK4, SLITRK5, SLU7, SMAD1, SMAD7, SMAD9, SMAP1, SMARCA4, SMARCAL1, SMARCD2, SMC2, SMC3, SMC5, SMCR8, SMDT1, SMG5, SMG8,
SMIM10L3, SMIM26, SMIM43, SMIM48, SMKR1, SMPD1, SMPD4, SMYD3, SMYD4, SNAP47, SNAP91, SNAPC3, SND1, SNF8, SNPH, SNRPB, SNRPB2, SNRPN, SNTA1, SNTG1, SNUPN, SNW1, SNX10, SNX13, SNX14,
SNX2, SNX21, SNX3, SNX33, SNX4, SOBP, SOD2, SORBS1, SORBS2, SORCS1, SORCS2, SORCS3, SORL1, SORT1, SOSTDC1, SOX1, SOX2, SOX21, SOX6, SOX7, SOX8, SOX9, SP2, SP4, SP6,
SP8, SP9, SPACA9, SPAG16, SPARC, SPAST, SPATA1, SPATA2, SPATA32, SPATS2, SPATS2L, SPCS1, SPCS2, SPDL1, SPECC1, SPECC1L-ADORA2A, SPEG, SPG21, SPG7, SPICE1, SPIDR, SPIN1, SPIRE1, SPN, SPOCK1,
SPOCK2, SPOCK3, SPOP, SPRED3, SPRN, SPRY1, SPRY2, SPRY4, SPRYD3, SPRYD7, SPSB3, SQLE, SREK1IP1, SRF, SRFBP1, SRGAP2, SRGAP3, SRGN, SRP54, SRPX, SRR, SRSF12, SRSF5, SRXN1, SSBP2,
SSTR1, SSTR2, ST6GAL1, ST6GAL2, ST6GALNAC3, ST6GALNAC4, ST7L, ST8SIA2, ST8SIA3, ST8SIA4, ST8SIA5, STAB1, STAC2, STAG1, STAM2, STAMBPL1, STARD3, STARD8, STAT4, STAT5B, STAT6, STBD1, STC1, STEAP3, STIM2,
STK17A, STK24, STK26, STK39, STK4, STK40, STMN2, STON2, STRADA, STRBP, STRIP2, STUB1, STUM, STX10, STX12, STX16, STX16-NPEPL1, STX17, STX1A, STX1B, STX2, STX3, STX7, STXBP1, STXBP3,
STXBP5L, STXBP6, SUCLG1, SUGCT, SUGP1, SULF1, SULT4A1, SUMO1, SUN1, SUPT20H, SUPT3H, SUPT4H1, SUPT6H, SUPT7L, SURF4, SUSD1, SV2A, SV2B, SVOP, SWAP70, SWSAP1, SWT1, SYDE1, SYDE2, SYF2,
SYN1, SYN3, SYNDIG1, SYNE3, SYNGR2, SYNGR3, SYNJ1, SYNJ2BP-COX16, SYNM, SYNPO, SYNPO2, SYNPR, SYPL1, SYT10, SYT11, SYT13, SYT14, SYT16, SYT17, SYT4, SYT6, SYTL1, SYTL4, TACC2, TADA1,
TADA2A, TADA2B, TAF10, TAF11, TAF13, TAF15, TAF1B, TAF1C, TAF3, TAF4B, TAF5, TAF9B, TAFA1, TAFA2, TAGLN3, TAL1, TANGO6, TAPT1, TARBP1, TARS3, TASOR, TAT, TAX1BP3, TBC1D1, TBC1D10A,
TBC1D12, TBC1D19, TBC1D22B, TBC1D23, TBC1D25, TBC1D32, TBC1D9B, TBCCD1, TBCE, TBCK, TBPL1, TBR1, TC2N, TCAF1, TCEA1, TCEAL4, TCEAL7, TCEAL8, TCEAL9, TCF19, TCF25, TCF3, TCF7L2, TCFL5, TCOF1,
TCP11L1, TCP11L2, TCTA, TCTN1, TCTN2, TCTN3, TDP1, TDRD3, TDRD7, TDRKH, TECPR2, TEF, TEFM, TENM3, TENM4, TENT2, TENT4A, TENT5B, TENT5D, TERF1, TESK1, TESMIN, TESPA1, TEX10, TEX15,
TEX30, TEX9, TF, TFB1M, TFB2M, TFCP2, TFDP1, TFDP2, TFEB, TFIP11, TFPI, TGFB3, TGFBR3, TGS1, THADA, THAP12, THAP3, THAP7, THAP9, THBD, THEM6, THEMIS2, THOC1, THOC2, THRB,
THSD4, THSD7A, THSD7B, THSD8, THTPA, THY1, THYN1, TIA1, TIAL1, TIAM1, TIE1, TIGD3, TIMM10, TIMM21, TIMM23, TIMM23B-AGAP6, TIMP1, TIMP2, TIMP3, TIMP4, TINAGL1, TIPE1, TIPRL, TJP1, TLCD3A,
TLCD5, TLE1, TLL1, TLN2, TLR10, TLR3, TLR4, TLR9, TM2D3, TM4SF18, TM6SF1, TM7SF2, TM7SF3, TM9SF1, TM9SF4, TMA7, TMC7, TMED7-TICAM2, TMEFF1, TMEM106A, TMEM106B, TMEM108, TMEM109, TMEM116, TMEM126B,
TMEM128, TMEM132B, TMEM135, TMEM145, TMEM14A, TMEM150C, TMEM158, TMEM164, TMEM165, TMEM167B, TMEM170B, TMEM176A, TMEM178A, TMEM185B, TMEM198, TMEM219, TMEM225B, TMEM229A, TMEM231, TMEM243, TMEM245, TMEM248, TMEM250, TMEM255A, TMEM268,
TMEM271, TMEM273, TMEM276, TMEM276-ZFTRAF1, TMEM278, TMEM35A, TMEM38B, TMEM39A, TMEM41B, TMEM47, TMEM50A, TMEM59L, TMEM62, TMEM63A, TMEM63B, TMEM67, TMEM69, TMEM8B, TMOD2, TMSB4X, TMT1A, TMTC4, TMX2, TMX2-CTNND1, TMX4,
TNC, TNFRSF11B, TNFRSF12A, TNFRSF17, TNFRSF1B, TNFSF10, TNFSF13B, TNFSF15, TNK2, TNKS, TNR, TNRC18, TNS1, TNS2, TNS3, TOGARAM1, TOM1L1, TOMM20, TOP2B, TOP3A, TOX2, TOX4, TP53BP2, TP53INP2, TP73,
TPCN1, TPM3, TPM4, TPP1, TPP2, TPPP, TPST1, TPT1, TRA2A, TRAF1, TRAF5, TRAFD1, TRAK1, TRAK2, TRANK1, TRAPPC11, TRAPPC5, TRAPPC9, TRDMT1, TRERF1, TRHDE, TRIB2, TRIM2, TRIM23, TRIM24,
TRIM26, TRIM36, TRIM44, TRIM52, TRIM54, TRIM59-IFT80, TRIM6, TRIM63, TRIM66, TRIM68, TRIM9, TRIO, TRIOBP, TRIP11, TRMT10A, TRMT11, TRMT6, TRNP1, TRNT1, TRPC1, TRPC3, TRPC4AP, TRPC5, TRPM4, TRPM6,
TRPV6, TSC2, TSC22D3, TSHZ1, TSHZ2, TSLIG3B, TSPAN1, TSPAN11, TSPAN14, TSPAN2, TSPAN3, TSPAN5, TSPAN9, TSPOAP1, TSPYL2, TSPYL4, TSPYL5, TSSK6, TSTD2, TTBK1, TTBK2, TTC13, TTC14, TTC19, TTC28,
TTC32, TTC39A, TTC39C, TTI1, TTK, TTL, TTLL11, TTLL5, TTLL7, TTN, TTR, TTYH1, TUB, TUBA1A, TUBE1, TUBG1, TUBG2, TUFT1, TUG1, TUSC1, TUT4, TUT7, TVP23C-CDRT4, TWF2, TWNK,
TWSG1, TXLNG, TXNDC12, TXNDC15, TXNDC16, TXNDC17, TXNRD1, TXNRD3, TYW3, TYW5, UACA, UAP1, UBA1, UBA2, UBA3, UBA6, UBA7, UBASH3B, UBE2A, UBE2E2, UBE2F-SCLY, UBE2G2, UBE2M, UBE2N, UBE2O,
UBE2QL1, UBE2V1, UBE2V2, UBE4B, UBL3, UBLCP1, UBR2, UBR7, UBTD2, UBXN4, UCKL1, UGGT2, UHRF1, ULBP3, ULK2, ULK4, UNC119, UNC13A, UNC13B, UNC13C, UNC50, UNC5A, UNC5C, UNC5D, UNC80,
UPF1, UPF3B, UQCC1, UQCRC1, UQCRFS1, URB2, UROD, USH2A, USP13, USP15, USP2, USP20, USP25, USP33, USP35, USP38, USP45, USP47, USP48, USP5, USP51, USP7, USP9Y, UST, UTP14C,
UTP15, UTP18, UTP25, UTP6, UTRN, UTS2B, UTY, UVSSA, VAC14, VAMP1, VAMP3, VANGL2, VAPA, VARS1, VASH1, VASP, VAT1, VAV2, VAV3, VCF2, VCPIP1, VDAC2, VEGFC, VIM, VIP,
VMAC, VPS18, VPS26B, VPS29, VPS33A, VPS33B, VPS35, VPS35L, VPS36, VPS37A, VPS39, VPS41, VPS50, VPS53, VPS8, VSIR, VSNL1, VSTM2A, VTI1A, VTI1B, VWA1, VWA2, VWA8, VWC2, VWC2L,
VXN, WARS1, WASF1, WASHC2A, WASHC3, WBP1, WBP4, WDR11, WDR17, WDR19, WDR27, WDR31, WDR35, WDR46, WDR48, WDR55, WDR59, WDR5B, WDR62, WDR7, WDR70, WDR73, WDR75, WDR76, WDR89,
WDSUB1, WFS1, WIF1, WNK3, WNT10B, WNT2B, WNT5A, WNT7A, WRAP53, WRAP73, WRN, WRNIP1, WSB2, WWC1, WWC2, WWOX, WWP1, XAB2, XK, XKR4, XKR7, XRCC1, XYLT1, YAF2, YBX1,
YDJC, YEATS2, YIPF3, YIPF6, YPEL3, YPEL4, YRDC, YTHDC2, YWHAE, YWHAH, ZBED11, ZBED3, ZBTB1, ZBTB16, ZBTB17, ZBTB2, ZBTB22, ZBTB48, ZBTB49, ZBTB9, ZC3H10, ZC3H11A, ZC3H12A, ZC3H15, ZC3H18,
ZC3H4, ZC3H6, ZC3H7A, ZC3HAV1L, ZCCHC10, ZCCHC7, ZCCHC9, ZDBF2, ZDHHC13, ZDHHC14, ZDHHC2, ZDHHC5, ZDHHC7, ZDHHC8, ZFAND3, ZFP1, ZFP91-CNTF, ZFTRAF1, ZFY, ZHX2, ZHX3, ZIC4, ZKSCAN2, ZMAT1, ZMIZ2,
ZMYM4, ZNF100, ZNF140, ZNF141, ZNF142, ZNF143, ZNF160, ZNF17, ZNF175, ZNF184, ZNF200, ZNF205, ZNF22, ZNF225, ZNF226, ZNF25, ZNF268, ZNF277, ZNF280D, ZNF282, ZNF302, ZNF304, ZNF319, ZNF324, ZNF326,
ZNF335, ZNF34, ZNF341, ZNF346, ZNF350, ZNF354A, ZNF382, ZNF384, ZNF385D, ZNF407, ZNF431, ZNF438, ZNF441, ZNF462, ZNF468, ZNF471, ZNF486, ZNF493, ZNF503, ZNF506, ZNF512, ZNF528, ZNF562, ZNF566, ZNF567,
ZNF568, ZNF57, ZNF570, ZNF573, ZNF574, ZNF585A, ZNF587, ZNF594, ZNF596, ZNF598, ZNF609, ZNF615, ZNF623, ZNF624, ZNF626, ZNF646, ZNF655, ZNF66, ZNF664, ZNF667, ZNF671, ZNF674, ZNF687, ZNF691, ZNF692,
ZNF697, ZNF708, ZNF710, ZNF711, ZNF724, ZNF740, ZNF765, ZNF775, ZNF776, ZNF780B, ZNF786, ZNF804A, ZNF823, ZNF830, ZNF831, ZNF862, ZNF880, ZNF891, ZNHIT6, ZNRF2, ZNRF3, ZPR1, ZRSR2, ZSCAN18, ZSCAN2,
ZSCAN26, ZSCAN29, ZSCAN30, ZSWIM3, ZSWIM6, ZSWIM8, ZW10, ZXDB

Targets supported by HITS-CLIP, Luciferase Reporter Assay, PAR-CLIP (6):
BCL10, CASP7, CDKN1A, MAPK9, SIRPA, VEGFA

Targets supported by HITS-CLIP, Luciferase Reporter Assay, PAR-CLIP, Western Blot (1):
MCL1

Targets supported by HITS-CLIP, PAR-CLIP (3289):
ATG2A ZBTB4 PLOD1 KHSRP PDCD1LG2 ZDHHC9 AFTPH RPL8 NFIB COX7B ATP6V0D1 LYSMD3 SLC39A6 EEA1 UBQLN1 MTCL2 GID4 MKNK2 KIF13A RORC PRR14L SLC61A1 ROCK1 KLHL15 EPB41
PRPF38B CHD1 RSRC2 TNFAIP1 SF3B3 ACTR2 GRSF1 TDG SMIM15 INTU ZNF805 WBP11 ZC3H14 NEUROG2 USP30 LARP4 SNX19 ZDHHC17 KCTD5 CHD2 TRIP12 MTMR2 TET2 CALU WDFY3
CCNB1 FZD3 NIPBL ECHDC1 CAD ATG3 HSPA8 TCAIM ZNF337 GCNT4 VASH2 TGFBR2 CCDC137 RABL3 CEP97 SLC35B4 TMEM161B GRHL2 BCAS3 ZNF507 URI1 KIF14 POLG NDUFA10 NCAPD2
DDX47 BBS10 DCK RNH1 AGO1 LEMD3 UFL1 UBE2B ITSN2 NRDC NOL4L RBBP6 PANK3 SMAD6 CASP3 TFG CDC40 SPCS3 FBXW11 HGF UBIAD1 AJUBA GNL1 MLLT3 RAB11FIP1
GNA13 INPP5K CECR2 PEX19 TARS1 ZCCHC4 RALGPS2 ATP5MF-PTCD1 TOR1A UGP2 IQGAP2 MANBAL GDE1 ARHGAP35 PICALM ATG4C FRS2 HIF1A FIP1L1 PTEN TUFM RANBP2 XRCC6 FOSL1 CKAP2L
PHTF1 KDSR INO80D HAPSTR1 DPH5 PDE12 ANKRD29 LUC7L3 PEX5L ZMYM1 RNF169 SH3BP2 RNF24 MIOS LIN54 SIRT1 MKI67 CFAP97 NEK9 SMARCD1 LDHA CPNE3 PDCD6 RDH10 MAML1
SLC25A32 STK3 ZFAND5 SOCS6 RBSN HAUS2 SSBP3 FUBP3 ZNRF1 PALM2AKAP2 SYNJ2 KANSL1 LMBR1L NF2 BCLAF3 NR2F2 ISG20L2 GOLM2 SSB DLST SMU1 SLC12A2 RAPGEF5 RAB3GAP2 GATAD2B
IKZF5 TRIM27 TBX15 TANC1 CTTNBP2 METTL3 DSTYK RAB5C MACF1 HECTD1 WASHC5 HDIP1 DDR1 BBX NCAPG2 ANGEL2 NUP153 FEM1B LMBRD1 E2F7 TXNDC5 PKNOX1 KPNA1 TMEM156 ING5
PURA IGF2R CDKL5 DNMT3A FOXN2 IPO9 CAMTA2 DNMT1 DNAJB12 FCHO1 CSF1 IQSEC2 USP19 KIF24 AASDHPPT CREBRF RAI1 APEX2 HMGB3 ANKIB1 RSRP1 SPAG1 C4orf46 IL6ST FUBP1
NAA15 PAN3 THAP6 GOSR1 RREB1 FERRY3 KLHL24 ABCA5 RBBP5 ZNF146 AHCTF1 UBA52 PLEKHO2 BTN3A2 BMP2K LONP2 NUDCD2 GCC2 UBE3C SUGT1 MAMDC2 CSTF2T RBL1 MANEA ENPP4
LAMP2 DUSP16 NUMB NUP160 ZNF703 PXN PPM1A BRK1 HECTD2 ETV5 C1QBP ZFAND2A PHF11 ALDH1A3 SLC38A1 PKD2 PPP3R1 MSMO1 RBM12B ZNF532 SLC45A4 AGO2 NRAS PVR ENPP5
FGD4 ARL4C BTBD1 TDP2 PLS1 DMTF1 MYCBP TOP2A RNF216 KLF10 GDA WDR20 INTS15 HIPK3 SUFU SIN3A RECQL MSL2 MYB ZNF770 TMX3 SF1 MAP3K5 KIF23 ZFP36L1
IKZF2 SAMD8 CHAC2 CRKL SGTB EYA3 TRIP10 LGALS8 SCARB2 DCUN1D3 NCK2 CDC50A EIF5A2 ZBTB43 SLC7A11 MCC ZNF791 SRP72 PBK SKP1 CLDND1 KIF1B ARFGEF1 PTPA NRIP1
OIP5 YTHDF1 RAB21 ZNF680 CUX2 CXCL8 IREB2 KDM5B KLF6 CHD4 PGAP1 KITLG LARP4B SSR3 MKLN1 GAS1 ZC3H7B MLEC PRUNE1 RNF170 LAMP1 SBNO2 DR1 CLOCK KNL1
KAT2B NXF1 PRP4K PJA2 PRXL2C KIAA1191 GOLGB1 YLPM1 TLCD4 CLTC ZFAND6 OTULIN CCDC93 MRPS10 PPP2R3A GLS LMAN1 ECT2 XRN2 PRDX3 ANP32B DNMBP FAM199X CHD9 SPSB1
CCT6A LHFPL2 ZNF644 FOXJ2 SLC25A43 SPRED2 FXR1 DSP FOXK2 ALDH1B1 ATP6V0A2 ZBTB6 BCL6 LRPPRC PHTF2 MAPKAP1 DERL1 PRRG1 GIT2 DST GRPEL1 HIC2 DPP8 LMAN2L PIGG
NUDT4 SALL1 NIPSNAP3A LSM14B PDE4B GABPB1 RSU1 MRPL20 GBP2 C2CD2 DENND5B SH3RF1 BNIP3 UCHL5 PARP6 DDHD1 ATP1B1 CCSER2 ACVR2B USP24 C5orf22 PEX26 USP8 TAB1 TRIQK
HDAC9 SLC16A9 RRAS2 EMSY KPNA4 ATP6AP2 SEC16A OCRL TET3 SNAPIN PRMT2IP ZMYND11 VPS54 ZFP82 SMIM13 EPDR1 HSPA4L SECISBP2 SLC6A8 MAK16 TIPARP SEMA4F ZNF865 CCT5 MOAP1
GABRB3 PDGFRA EEF1G MBD6 EIF3I SLC26A6 TMEM33 TEAD1 KDM7A IFI44L BRD2 MKKS RBM28 ATP9A DENND4A ZNF430 LPCAT1 USP37 WASF3 INHBB SMYD5 JUNB CCNA2 FAU PLEKHA3
RMDN3 FOXF2 MARCHF6 PCNX4 POLR2M POLR1E GPR137B PSME3 ARL8B EDEM3 C6orf136 PRDX2 VKORC1L1 ARNT TYK2 WAC BFAR CDK8 USF3 TP53BP1 DIDO1 HNRNPM NDC1 MAPK1IP1L TLN1
SASH1 DSEL CARM1 MED14 SVIL CCNY ARRDC3 EZR RAP1A FOXC1 HEATR1 LMO3 TBK1 PABPC4L SLC1A2 ADGRE5 NETO2 SRSF6 SNU13 SLC3A2 CIP2A CDK13 MIDEAS AP3D1 PPP1R21
SLC4A2 ATP10D BCOR KDM4C CDS2 BABAM2 IL17RD UBE4A FNIP2 TNFRSF11A RHOU SIRT7 ICE1 KCNG3 JARID2 ISOC1 MDM2 XPO7 RAB30 CTDNEP1 RHOG WWC3 ZCCHC3 AGO3 P4HB
SCRN1 DGKH SSX2IP FBXO3 MYNN CAMSAP2 CBX5 ARL6IP5 SMNDC1 EIF5 GMDS FBRSL1 ACTN4 CEBPG SDAD1 ZFYVE9 MAPK13 SAMD1 TP53INP1 EGFR PBRM1 TRPM7 PXK PCSK7 USP32
ZNF398 NDRG1 ASCC2 MBD5 KATNAL1 ABHD2 ZDHHC18 PTGR1 BCL2L12 ZFP36L2 CREBL2 SETX ONECUT2 RBFOX2 TOMM22 ATP11A DAG1 OXA1L TMEM181 TOPBP1 EPS8 TRIM33 USP40 CBL PLEKHM2
SAMD10 ZFYVE16 STARD7 ANKRD13C CEP192 STK38 HSD17B7 SOD1 CAMLG PTPN11 SH3PXD2A RTCA TAF2 CELSR3 DDX17 MAST2 OSGIN2 TBL1X PPM1D UBFD1 FAM120A MYL12B ERGIC3 VEZT HS6ST2
FRMD6 ATG14 CRTC2 GBF1 USP22 ANXA3 PPM1L RAB23 AMIGO2 TEX261 NOL6 CTSA HYCC2 ACTR6 PPP3CB CD164 ATAD2 WDR3 PTCH1 TWF1 RAD23B MAPKAPK5 AP3M1 MGRN1 SCML1
THBS1 SESN1 CDKN2C ZNF264 TIMM50 HNRNPA2B1 CPSF7 COA5 UBXN2B TRAM1 ERBB3 CENPO RSL1D1 SLC25A13 ZNF678 TMED2 UBE2D1 KLHL5 AFF1 MAT2A LZIC BRD4 VDAC1 FAABTP ABT1
TMEM127 PRKAA1 C19orf12 GTF3C4 TES RAB10 DSC2 CCP110 LEF1 DKK1 ZBTB38 PTDSS1 RPS6KC1 TGFBRAP1 FBXO31 STX6 TXNL1 GNL3L DYNLL2 MTPN CNOT4 TBC1D4 DUSP7 NUMBL H2AZ2
CD200R1 AKT1 ACSL4 NCAPG DIP2B ING2 PPP6C SLC35H1 TTC9 DEGS1 RIMBP2 ZNF322 ZMYND8 KLF3 ELF2 INTS6 RAD17 CABLES1 STYX PPP1R12A TTC7B ARFGAP3 MAP3K9 ASXL2 TAOK3
CITED2 FAM217B TMBIM6 DHX36 PYGB TPR E2F5 PMAIP1 ERC1 DMXL1 HACD3 RNPS1 PCDHA9 PRDM6 AKR7A2 LDLRAP1 SULF2 MEGF9 TAX1BP1 ARL2 PTPN12 TOR3A URM1 ZFP36 TPX2
COMMD10 MTREX ANKHD1-EIF4EBP3 OSBPL8 IGSF3 SPG11 EIF2AK4 MINK1 SART3 TCERG1 UBP1 TRIM39 HIF1AN NFAT5 ZNF638 PHIP ZBTB44 ATL2 GNA12 TAGAP FAM168B ZFAT ELK3 ZNF107 NUP58
PCDHGA4 VAMP2 ZNF721 BUB3 MT-CO2 CCDC88A EPB41L2 FAM171B HECTD4 WDR47 RABGAP1L POLQ NFE2L1 LRRC58 DLD NOP9 UBE2Q1 SRP68 PRKAB2 ZNF443 SEC22C FHL1 ACTB CROT LRATD2
SLC7A1 ECE1 SCO1 HACE1 LPP ERCC6L2 PDLIM5 SNX25 YTHDC1 TRMT13 SOX12 UNC119B FAM241A MTLN CHD6 ZNF362 SLAIN2 CHRAC1 APPBP2 CEP295 TLNRD1 ZNF280B ATP8A1 ACTR1B NFATC2
EGR3 MGAT5 M6PR PPP1R9B TRIM56 TMEM200C ADCY9 NF1 SCRIB PRKD3 RNF185 EYA1 DEDD RSBN1 GABPB2 LPGAT1 DUSP4 NPM1 NUP133 PTPRJ SMIM14 SNX17 NFS1 GPR137C CYTH1
COPA ENTPD5 ENSG00000270299 ELAVL1 MNT GPR63 GMEB2 ENO2 TAF6L ZNF71 RSPRY1 PTAR1 DNAJC16 NOTCH1 ARMC8 SLTM TVP23B RSF1 IRF4 EFNA3 VAMP7 OSBPL11 H2AX UXS1 MMS22L
ANKRD17 LRRC8D ALKBH5 CDC37L1 MTDH GLG1 KDM2A SMARCA1 DCUN1D4 YES1 CENPQ RAMAC YWHAG APAF1 CHIC1 STOM PPIL2 RFC5 INSR ANXA2 UPF2 RAB7A TNFAIP3 MSANTD4 AKAP5
SFMBT1 ADCY1 KRT8 TARDBP GLRX2 ACSL3 CSDE1 ASCC3 DNAJA2 PLK4 FNDC3B CAB39 GARS1 MAP7 E2F3 GRID2IP PDE8A PGGT1B DEK NIPSNAP3B HIPK2 CDH1 SYNE1 THUMPD1 ZNF292
CCAR2 PPP2R5E FOXK1 KLHDC3 ATG9A FASTKD4 PTPRD TBL1XR1 TSLIG2 HMOX2 FAM135A ZIC5 SOCS1 COL3A1 IGF1R AAK1 ZNF410 KIRREL1 DNA2 CYRIA HSPH1 ZBTB33 TANK TLK2 STXBP5
CASP8 RNF141 ZBTB18 NR2C1 MARCHF7 NAA30 IRF2BP2 PITPNA PPIP5K2 WTAP ITGB8 CSNK1A1 CTCF MRS2 MED24 SRSF8 DDX39B RHOBTB1 EPM2AIP1 FAM169A CYP2R1 DDOST GANAB PTPN5 NRBF2
EEIG1 ING1 RPS24 MORF4L1 UBN2 MYO18A TFAP4 ATP11B OSBPL3 GGNBP2 TBCD SLK COX15 TBC1D14 CCDC71L COX7C NAGPA EPRS1 CALCOCO2 PCDHAC1 SH3BP5L ZNF827 MIER3 RABGAP1 HIP1
EIF4E2 SLC16A1 IFT88 TPD52L2 ADCY3 HS3ST5 EIF4A1 AKAP9 METAP2 UBE2J1 TICRR FANCD2 PLEKHM1 REV1 ZNF608 RAB35 CNOT7 ARID1B KPNB1 GEMIN7 TTC3 GRK3 TCF12 SMARCC2 MTUS1
CEP20 COL4A2 SEC23A EXOC8 AGO4 FBXO28 PSAT1 SNAI2 PSMB4 SYBU USP3 USP46 NUFIP2 FNBP4 TBCC MYO1C MAFG FYN GSPT1 TATDN2 LRP6 PPIG POLD2 TULP4 CCSAP
TUBD1 ELAVL2 RFXAP PLPP5 LRP1 TIGAR PBX3 RBMXL1 MBNL1 TMED7 ATG2B BMI1 ITPR2 FAM234B GLO1 STIM1 ILF3 PTGFRN CHKA FBXW2 XPO4 MAP3K3 CNST LCLAT1 VSTM2L
ADIPOR1 HPS3 B4GALNT1 DCAF13 FBN1 FGF2 DDB1 FAM168A SLC2A3 CPSF6 IKZF3 ING3 CAMK2N2 CRTAP USPL1 PGK1 CLIC4 SAT1 C1orf21 NLGN2 CDCA4 PHF1 MLLT6 JPH1 MRI1
REV3L RNMT PPP6R3 GDF11 SEC61A1 NADK NECAP1 SLC30A1 MAP3K2 PHAF1 YIPF5 PPIF PRKACB NIPSNAP2 ELOVL6 PTPRF ZNF618 CIITA PPP2R2A BMPR2 TENM2 ZDHHC12 TMEM59 CDK17 PDPK1
F3 UBE2I ERAP1 GLRA3 CPD MOB1A RIT1 PDIA3 CTDSPL2 MLLT1 MYH9 MRFAP1 SHCBP1 BZW1 EPC2 TLE4 TRRAP PATL1 PYCR2 MAPRE2 SLC38A2 FOXRED1 KIF2C TGFBR1 ATP2A2
PIM1 VPS13B JAGN1 TM9SF2 YPEL2 DHX40 CALM2 CBX6 ARHGAP1 FAF2 ADNP2 RTN4RL2 CIC GJC1 SNRNP48 PPP1R2 RASSF5 CPOX PSMF1 RAD54L2 PRMT9 ARHGAP5 DHX15 RNF150 PPP1R8
SLC25A46 PLS3 UNC5B CDK4 NUP35 WIPF2 STAT1 LAMTOR5 ADGRL1 AFG3L2 ZBED4 GTPBP10 DCAF5 LATS1 UEVLD CLIP1 LEPROT SACS DPY19L1 FSD1 FBXO41 AMBRA1 SPTLC2 OSER1 SNTB2
ZNF24 CHPT1 SLC30A7 NT5C2 GOLGA3 SLC35A4 NCOA3 OGFOD1 LY75 TRAPPC13 DUSP10 CCND2 WDR6 DCAF16 PFKP SMC4 USP6NL TBC1D22A HERC5 HBP1 RABEP1 PDCD2 SDC1 TOMM40 CDC25A
